Organism: Xenopus laevis
Source: Gene Ontology annotations
Aspect: biological process
Evidence codes: ISS sequence or structural similarity

Genes annotated directly (2):
- dhx9.L (DEAH-box helicase 9 L homeolog): acts upstream of or within, ISS
- lin28a.S (lin-28 homolog A S homeolog): acts upstream of or within, ISS

GO term: positive regulation of cytoplasmic translation
Any process that activates or increases the frequency, rate or extent of cytoplasmic translation.
Identifier: GO:2000767
Parent terms: is a positive regulation of translation; is a regulation of cytoplasmic translation
Regulates: positively regulates cytoplasmic translation
